GO term: natural killer cell activation involved in immune response
Species: Mus musculus
Database: Gene Ontology annotations
Description: The change in morphology and behavior of a natural killer cell resulting from exposure a cytokine, chemokine, cellular ligand, or soluble factor, leading to the initiation or perpetuation of an immune response.
Identifier: GO:0002323
Parent terms: is a lymphocyte activation involved in immune response; is a natural killer cell activation; part of innate immune response
Child terms with annotated genes: natural killer cell degranulation (8)
Aspect: biological process
Evidence codes: IBA biological aspect of ancestor; IDA direct assay; IMP mutant phenotype; ISO sequence orthology

Genes annotated directly (5):
- Cd244a (CD244 molecule A): involved in, IMP PMID:15905190; IBA; ISO
- Ifna1 (interferon alpha 1): acts upstream of or within, IDA PMID:19130550 | involved in, IBA
- Ifna4 (interferon alpha 4): acts upstream of or within, IDA PMID:19130550 | involved in, IBA
- Ifna9 (interferon alpha 9): acts upstream of or within, IDA PMID:19130550 | involved in, IBA
- Il12b (interleukin 12b): involved in, ISO

Genes annotated directly: involved in, IBA (18):
Gm13271 Gm13275 Gm13276 Gm13283 Ifna11 Ifna12 Ifna13 Ifna14 Ifna15 Ifna16 Ifna2 Ifna5 Ifna6 Ifna7 Ifnab Ifnb1 Ifne Ifnk

Further genes annotated to more specific terms (8):
- Kctd9 (potassium channel tetramerisation domain containing 9)
- Stx11 (syntaxin 11)
- Rab27a (RAB27A, member RAS oncogene family)
- Unc13d (unc-13 homolog D)
- Coro1a (coronin, actin binding protein 1A)
- Vamp7 (vesicle-associated membrane protein 7)
- Fcgr4 (Fc receptor, IgG, low affinity IV)
- Nkg7 (natural killer cell group 7 sequence)
